Factor: ZBTB48 (zinc finger and BTB domain containing 48)
Species: Homo sapiens
Database: ChIP-Atlas target genes
Method: ChIP-seq peaks within 1 kb of the transcription start site, averaged over public experiments; at most 1,000 genes are listed

Genes ranked by mean peak score (1000):
AMN1, JARID2, UBE2I, AP3S1, UBR1, BMF, RNF121, LOC100133315, FZD1, E2F4, B4GALT5, SMARCD3, SNX15, TMEM63C, MRPL28, PUSL1, ACAP3, PXMP2, POLE, LOC100289561, EEF1A1, ARID3A, PIAS3, TPRA1, TSKU,
MGAT5, TIGD5, EEF1D, RHOQ, ATP6V1E2, RELA, RHBDD3, EWSR1, OGFOD2, PIK3CD, NRL, DCAF11, CELF3, ARID2, SYNGR2, NT5C2, PPP3CB, POM121, ZFP1, NBPF1, PREX1, MTFP1, USP42, CCDC106, DDIT3,
NPAS4, EBF1, ZNF12, DNAJC28, ENOX1, KMT5B, MIB1, TMEM9, IQSEC3, SMAD1, CIITA, ENDOV, TLX3, BZW1, ART5, POM121C, BORCS5, XKR7, EMD, CALM2, GGCX, MMGT1, PRKACB, TMEM267, RAB30,
HEY1, LRP6, MAPK14, ASPSCR1, ZMPSTE24, CYB5R4, RPL17-C18orf32, RPL17, MAP3K10, TMEM17, ERAP1, SPEF2, UCP2, PRPF4, CDC26, TSEN15, ESRRA, SRF, DNA2, KLHL7, MMP15, CELF1, GNAI3, RBAK-RBAKDN, RBAK,
PRKAR1A, COA6, SLC25A28, SLC8B1, TSPAN31, PAK1IP1, C6orf52, RNF34, ARHGAP28, CPLX2, DZIP3, CIP2A, KCTD2, ATP5PD, SRP9, ZKSCAN2, VWA5A, CEBPG, FBXO41, SPRED1, METTL8, DCAF17, TFDP1, ZNF623, HSPA6,
RMND5A, CEP120, RNF103-CHMP3, CFDP1, TRIM25, ILRUN, TPPP, RAB37, PSMA5, CCN3, TTC23L, FAM151B, ANGEL2, TSEN54, CASKIN2, DISP1, IFNAR1, TMEM45A, UBE2G2, KNL1, GDAP1, EXOC5, AP5M1, ARSG, ATAD2,
LIG4, ABHD13, ODAD2, DNAJC6, ERRFI1, IFT38, CRH, PRPF40A, ATOSB, MLKL, DAB2, PDCD5, BARHL1, C9orf72, ZBTB26, LRRIQ3, FPGT-TNNI3K, FPGT, NCOA4, GTF3C5, RUSC2, KMT2D, NFATC2, EAPP, HTR5A,
MTF2, LMNA, PHIP, PLPBP, TMPPE, GLB1, CEP128, SPRING1, RNFT2, TMEM242, TK1, TRIM36, FAF2, KCNB1, SNX25, C12orf57, LRRC57, HAUS2, OGFOD1, NUDT21, MEX3A, ZDHHC14, TNFRSF11B, COLEC10, BASP1,
SH2B2, RITA1, DDX54, H4C15, H4C14, PPARG, ZNF692, MANBA, EVI5, CAND1, MARCHF4, RUMY3, SPHK2, RPL18, TMEM138, CYB561A3, PCNX4, SRGAP2B, RUMY4, ZNF790, GPKOW, S100A4, NAGLU, HSPB7, MARCHF11,
FBXO30, ARHGEF35, CHD1L, P3H1, SLC1A1, PIGBOS1, PIGB, PPP2R5A, RP2, SPATS2, MKRN2, MTA2, MARCHF6, PRPF38B, CELSR3, PTGR2, ARSJ, DENND2B, ZBTB35, PCGF3, TCEANC, PRKAB2, PTPDC1, BRWD1, UGP2,
TXN2, GHITM, NEK2, MPPE1, EPHA10, TSEN2, CLTC, AFG1L, ROR1, P4HA1, TOMM5, PPP1R3C, DENND5B, PSTK, SLC16A6, ZNF248, JTB, PCID2, CUL4A, PRMT8, CHGB, AURKAIP1, SVOP, EPB41L1, INSM2,
MRPS11, MRPL46, SENP1, PFKM, FAT4, USF1, EMC2, ZEB1, STXBP4, COX11, FAM227B, DTWD1, NEGR1, CMTR2, TTC21B, SRGAP2, RUMY1, MAN2C1, TUBE1, MRPS28, FAM229B, USP47, PIGS, ELOVL1, ZFP82,
AMMECR1L, MUC1, FOCAD, PELO, ITGA1, MRPL52, ARHGEF5, UBLCP1, PAG1, NUMB, BLOC1S6, JRKL, CCDC82, FANCI, GOT2, MIER1, TSG101, AMACR, VRK2, NSDHL, CETN2, ANKRD36C, RNASEH2C, EHD1, THUMPD3,
PGM2L1, DNAI4, PLD1, ARHGAP39, MAPK8IP2, HERC4, PRKAA1, SNRNP35, RAD52, SGK3, STAM2, POLR2J3, L1CAM, MAP4, GLRA1, CLDN23, SNAP25, DYM, EIF2D, OTUD6B, NOTCH2NLA, PSMA6, PDE1C, AKAP11, CCNB2,
INPP5J, NFKBID, TPD52L2, PDE4D, FEM1B, LANCL2, ALK, RBM43, SLC35D1, SHPK, CTNS, EMSY, POLR3B, NR4A3, CCDC6, ZNF572, ANKRD36, FBXO33, NOTCH2, RC3H2, USP8, SHB, ZSCAN26, VAMP4, RPL3,
OLFM3, SRGAP2C, RUMY2, CACNG3, TPCN1, DRC10, METTL2A, HAUS7, SLC12A5, ARL6IP6, CREBL2, MICA, EIF3L, ANKRD54, NADK2, MRPL21, IGHMBP2, CAT, C9orf40, ASPHD1, ELK4, RMND1, DCPH1, RAB3C, NIPA1,
CCDC77, GPR158, DDX19B, ZNF239, NOTCH2NLC, PSMD9, HPD, EIF4G2, COMMD8, TRDMT1, FAM20B, CCNG2, PHC2, VSIG10, PUS7, NOTCH2NLB, PWP1, SEZ6L2, PEX2, AP3B2, M6PR, KLRG1, DECR1, COLGALT1, GRM1,
RNF225, CNTNAP5, TEP1, PSMA1, DUSP11, PHAF1, FRYL, PMVK, SNX16, LGALS1, SEC22A, GET1, NDUFB2, PMEPA1, RMDN2, ANKRD36B, CDIN1, BLOC1S1, ZFP90, ICE1, HSPE1-MOB4, HSPE1, HSPD1, CKMT1B, JMJD1C,
CCDC88A, EMC9, ZNF791, ZNF490, PSME3, RGS2, MICAL2, NDUFS4, USP32, STK38, LCLAT1, PIMREG, DEPTOR, ZNF622, ZNF438, CACNG2, ZNF32, EXO5, PDE4C, TOMM34, SLC11A2, XRN2, ANKRD18B, PARP16, LAMTOR2,
FBXO38, AK2, IVNS1ABP, CD46, ARHGAP12, SPR, DCTN4, UQCC4, ZNF749, ITFG2, PIGF, CRIPT, CIAO3, ANKRD33B, ELAPOR2, ATG10, PPM1E, TRIM67, OGT, LEPROT, LEPR, GPN3, FAM216A, TSLIG3B, SS18L2,
SEC22C, MON2, YIF1A, CYP2R1, SUZ12, CEP112, ISG20, DUX4, TCTN3, NUTM2E, SOD2, CPNE4, CHUK, NUP133, GOSR1, WASHC4, CD24, NF2, ELL2, CNGA3, COMMD1, TMCC2, ATP6V1G1, OPRM1, LIFR,
NOL12, TPR, ODR4, CCT5, ATPSCKMT, PPA2, ZNF518A, RPGRIP1L, FTO, MRPL37, CYB5R5, MTRFR, MAP4K3, B3GALT5, ZNHIT6, CIT, CREB3L2, CHD1, MT1X, SRPRB, MRPL16, NDC80, METTL4, GUCY1A2, EXOC3L1,
MIS18BP1, CCDC97, RNF220, POLR2G, ACBD6, SIRT2, NFKBIB, HEMK1, RPL5, LOX, HENMT1, MYO10, TRIM21, PTPRN, ZNF184, KAT7, UBE3B, ETFA, SNX13, DDX19A, TMEM254, RBM12B, TUT7, CKMT1A, RSBN1L,
MRPL15, PAM, DR1, DMXL2, AP3S2, ITPRIPL2, SAXO6, DCAF6, GDAP1L1, MRPS35, LTBP1, SKA2, PRR11, AASDH, CCDC112, IST1, FAM185A, GSTO1, TSHZ2, ROPN1L, BRIX1, NHEJ1, IFIT5, FNDC3A, SAYSD1,
ZNG1E, ITGB3BP, EFCAB7, RAB10, SH3RF2, SCAMP1, OGDHL, CTSC, SVIP, ZNF284, BPGM, MTFR2, ITGB8, ZNF546, TRIP12, FBXO36, TOMM22, TENT4A, APBA1, ANKRD34C, ZFHX3, PRKAB1, NFATC3, BIRC3, FNIP1,
TNIP1, ARIH1, NUP210, TMEM68, TGS1, WDHD1, SOCS4, TMEM65, CD44, JOSD1, SREK1IP1, CWC27, MPP2, HAGH, FAHD1, FAM161B, COQ6, TMEM106B, SPAG16, ANK1, ZWINT, GATA6, EEF1E1, PALS1, SACK1G,
ZCCHC17, SNRNP40, MAGI3, ARL2BP, LMBR1L, DNAJC21, ZNF451, ZFP64, RNASEH2B, CAPNS1, FAM167A, ZFP30, JAK1, XPA, RRM2B, MMD, AKAIN1, CLP1, MANEAL, G3BP2, NFU1, HIBCH, YAP1, CDC7, B3GALNT2,
SEMA3D, SLC35A3, VPS29, RAD9B, PSMG2, SLC19A2, ZNF8, HDAC5, BCL2L2-PABPN1, BCL2L2, PLCL2, PRKCSH, ODAD3, PEX5L, MTAP, GINS1, TTI1, STIL, RPRD1B, HPCA, VPS26C, SAC3D1, TOR3A, NUP35, KLRC2,
DDT, NTMT1, ZNF250, ACAD9, MTIF2, ANKRD46, ZNF540, LRP10, THAP10, NFYC, LRRC49, TRMT5, SLC38A6, REL, LAMC1, BEND6, USP14, ANXA7, EPDR1, PARP2, CCDC34, VKORC1, VGF, TTC4, ZNF571,
WDPCP, MDH1, BRINP3, TMEM181, ZNF407, ATAD1, RTTN, ACTL6A, DEPDC1, CEP76, STX16, TMTC3, CEP290, BORCS7, SCO1, ADPRM, ANKHD1-EIF4EBP3, ANKHD1, UBQLN4, PUS10, PEX13, NDUFAF2, MOV10, ERCC8, GPR137,
ASAH2B, OTULIN, METTL1, EEF1AKMT3, ZNG1C, PRRC1, MTMR2, ACOT9, ANKRD50, ZSCAN22, CPLANE1, WEE1, CCDC137, CCN5, FEM1C, BIRC2, ABL1, TRIM44, RAD54B, DHRS7B, PGGT1B, MTRR, FASTKD3, SS18, TRIM14,
FER, ACVR1B, NLRC5, RPL37, OSGIN2, MPC2, ANKEF1, TMEM39B, FAHD2B, DLGAP5, ZNF780A, AHI1, ARL14EP, DEDD, CLK4, PRDX6, OPA1, CHRNB2, KIAA1586, RPL39, NREP, FADS2, ARF6, RCC1L, SLC36A4,
NUP42, AJUBA, NBPF12, SLC9B2, MIA3, SECISBP2L, SCGB1C2, RNF111, XKR4, GPAM, SESN1, FRMD3, CEP57L1, ZNF221, DST, LMNB1, MAP3K6, SMC6, GEN1, UNC50, COA5, SEMA6D, PPIL1, STARD4, KIFAP3,
CCDC146, LSM6, SLC16A5, STAMBPL1, TMBIM4, PPM1A, FAN1, TARS1, AUNIP, DDX60, TOMM7, LPGAT1, TRIM68, CHRM4, BUB1B, BAG2, MAGOHB, GNPAT, FSAF1, PIK3C2A, MTCL1, GAB2, SYBU, EXOSC10, COA7,
BCL9, EIF1B, NUDCD1, VPS13B, PAAF1, COA4, DVL3, RDH5, OTULINL, ZNF670, WARS2, LRRFIP2, PDE4DIP, PTK2, WSB1, FAM133B, SLC44A5, NDUFA11, GSTT2B, GSTT2, RICTOR, ZCWPW2, AZI2, SDC4, SLC25A51,
STXBP5L, SMG7, SPDL1, DPH5, CMBL, SLC25A13, ETFBKMT, RNLS, HUWE1, HMGN4, FBXO48, APLF, ECHDC1, RPH3A, ORC2, UQCC6, PA2G4, ZNF593, MEF2D, C1orf232, USP36, CALCOCO1, HIP1R, NPTN, RBMXL1,
KYAT3, CAPRIN1, SLC35B1, CHMP4C, ALKBH3, EGFLAM, PNP, IMP3, SPATA6, VMAC, PKN2, SLC35A2, MIF, FAM47E, JUN, PLEKHM3, DARS1, CLVS1, RBM7, C11orf71, GTF2H4, RIPK2, NR4A1, CACNB3, ZNF232,
DEPDC1B, CTH, MAK, NDE1, SLC25A19, CHAC2, TSLIG1, RBBP4, MLXIPL, FBXO44, TP53BP2, ELOVL5, BCAT2, ADGRG1, SLC24A1, INTS14, CLNS1A, ZSCAN12, CCDC150, UVRAG, POLR3G, MBLAC2, PRKRA, PJVK, DYRK4,
SET, COQ8A, CEMIP2, TJP2, SCARB2, CUEDC2, SREK1, GNG12, DRD2, NXPH1, ESR2, SLC30A5, PCTP, MGST3, LTA4H, GALNT2, PMS2, AIMP2, CTAGE8, CTAGE4, STAT6, SDCBP, PDE7A, HIP1, BLOC1S5,
DCAF7, YAE1, BRPF1, SLX1B, SLX1A, BOLA2B, BOLA2, ATL2, ZNF624, PDE6D, COPS7B, SH3TC2, PRKG2, CLCC1, PCOLCE2, STX12, ZNF641, LITAF, CCDC7, PEDS1-UBE2V1, PEDS1, GOLPH3, DESI2, COL13A1, NBN
